# Ohtahara syndrome

Organism: Homo sapiens
Source: Enrichr library Rare Diseases GeneRIF ARCHS4 Predictions
Set type: genes associated with a disease
Resource: https://www.ncbi.nlm.nih.gov/gene/about-generif

Genes (200):
ABCA2 ACSL6 ADAM11 ADAM22 ADCY1 ADGRB2 ADGRL1 AGAP2 AK5 APBA1 APBB1 APLP1 ARHGEF4 ARNT2 ASPNAT ATP1A3 ATP2B2 ATP2B3 B3GAT1 BRSK1 BRSK2 BSN CA11 CABP1 CADM2
CADM3 CALM1 CALM3 CALY CAMK2A CAMK2B CAMK2N1 CAMKK2 CASKIN1 CCK CDK5R2 CEND1 CHD5 CHN1 CHRM1 CLIP3 CLSTN3 CNTNAP1 CPLX1 CPLX2 CPNE6 CREG2 DDN DIRAS1 DIRAS2
DLG4 DLGAP1 DLGAP3 DNAJC6 DNM1 DOCK3 ENO2 EPB41L1 FAIM2 FAM131B FAM163B FBXL16 GABBR1 GABRA1 GABRD GABRG2 GALNT17 GAS7 GDI1 GNAO1 GPRC5B GRIN1 GRIN2A HAPLN4 HCN2
HPCA HPCAL4 IDS IQSEC3 JPH3 JPH4 KCNA1 KCNA2 KCNC1 KCNC2 KCNH3 KCNJ4 KCNJ9 KCNQ2 KCNS1 KCNT1 KIAA0513 KIF1A KIF3C KIF5A KNDC1 LGI3 LMTK3 LYNX1 MAP1A
MAP3K10 MAPK8IP1 MAPK8IP2 MAPRE3 MAPT MGAT5B MTURN NAPB NCDN NCS1 NDRG2 NDRG4 NGEF NPTX1 NPTXR NRGN NRXN2 NYAP1 OLFM1 PACSIN1 PAQR6 PCDHGC5 PDZD4 PEX5L PHF24
PHYHIP PIANP PITPNM3 PLEKHB1 PNMA8B PPFIA3 PPFIA4 PPP2R2C PREPL PRKAR1B PRKCG PRRT1 PRRT2 PSD PTPN5 RAB3A RAB6B RAP1GAP RAPGEF4 RASGRF1 RBFOX1 RBFOX3 RIMS3 RP5-1187M17.10 RPH3A
RUNDC3A SCAMP5 SCN2A SCN2B SEPTIN3 SEPTIN4 SEPTIN5 SLC12A5 SLC17A7 SLC1A2 SLC22A17 SLC25A23 SLC6A1 SLC6A17 SLC6A7 SLC8A2 SNAP25 SNAP91 SNCB SNPH SPTBN4 SRCIN1 STMN3 STX1B STXBP1
SULT4A1 SV2A SV2B SYN1 SYN2 SYNGR1 SYNPR SYP SYT1 SYT11 THRA TMEM130 TMEM151A TMEM151B TMEM59L TMOD2 TPPP TSPAN7 TUBB4A UNC13A UNC5A VAMP2 VSNL1 YWHAH ZNF365
